Organism: Homo sapiens
Source: Harmonizome dataset Klijn et al., Nat. Biotechnol., 2015 Cell Line Gene Expression Profiles
Set type: cell line
Association: gene-cell line associations by differential expression of gene across cell lines
Measurement: gene expression by RNA-seq

High expression (682):
SLC2A13, SPATA7, GNB5, C3orf49, TMEM144, TRMT2B, RGS2, SLC16A4, ZBTB41, PSD3, CASP7, SLC39A8, ARRDC2, OLFML2A, PNMA1, LOC654841, COL5A2, COA6, PISD, MFF, KIF28P, RPGR, SNORD49B, DISP1, SCCPDH,
LOC100288152, GLCE, ARL4D, TCHP, DLG2, DTWD1, FHAD1, ITPRIP, KIFC3, DNAH17, DGKD, SEPTIN10, RAB3B, NOL3, DYNC1H1, ATAD1, LOC100652999, NEDD1, HVCN1, NCOA7, AGFG1, CTSL, RFK, SH2D2A, CRTC3,
PLCB1, MRPS2, NQO2, EXO1, ADGRG2, ATF7, PELP1, GASK1B, SRC, KIAA0825, GLTP, METTL21A, TENT5A, CTSC, PLD1, SLC25A6, ANTXR1, CAMKK1, SLF1, TSPAN7, GLRX, NIPA1, RAB20, LYPLAL1, AMDHD1,
CHD1, MARK4, SLC44A1, AGA, ITPK1, LANCL1, SLC9A3, SLC4A11, CEP72, ZNF585B, SOCS3, SMYD3, TMX4, BBS2, G6PD, NSUN3, TCAF2, SLC7A2, RNF185, CD55, DDIT4, ULK1, NDUFS1, FKTN, NPHP4,
CCDC7, CTIF, PDE4D, ZNF280C, ABCB10, DEPDC1, CSGALNACT1, EXOC6, MIR4743, DNAAF4-CCPG1, HSPB6, HHIPL2, DELE1, ETV4, RPL10, ASPH, MPZ, BZW1, FOXC1, ABCC2, EGF, EFNA5, PAPSS2, TLR6, CCPG1,
NAMPT, SRXN1, EID1, ANK3, ETV1, CREG1, UGGT2, GCGR, OBSCN, ZBED6, FAM20B, GSTM1, NOTCH3, OAS1, APLN, CABYR, GLA, MBTPS2, CPS1, CLN8, SPOCK1, ITGA2B, FAM156A, RPH3AL, KIAA0319,
LOC644762, PHF20, NOMO1, CAST, NR4A1, LINC00482, EDEM2, APOOL, CASP8, EPB41L4A-AS1, PROCR, OSBPL5, EPHX1, ABL1, HR, CLIP1, TARBP1, GTF3C3, IARS2, NUDT13, CRLF1, TTC32, WHAMMP3, RASSF8, BCAN,
SLC7A11-AS1, FLYWCH2, NBDY, PRDX4, NKAP, SELENOI, P2RX6, DOCK1, LAMC1, WDR13, CSTF2, STAT4, PRR5L, LEO1, EPHA4, P4HA1, MIR1204, CNPY2, SETD6, GRAMD1B, HSF4, UBL4A, CES2, AFG2A, DRC4,
POLL, ADSS1, SMOX, PTPRM, ZNF41, COQ9, MTHFD2L, DENND3, BEGAIN, CLVS1, NRSN2-AS1, ISG20, CGREF1, MTRNR2L2, AKR1C3, TBC1D19, GSAP, MOAP1, LRP8, LGALS3, TAF1, LINC00997, MAPK1IP1L, CD99, JAKMIP3,
LOC100128077, PGD, ANGEL2, DOCK5, OPN3, ACBD6, PIR-FIGF, BDNF, TRIM16L, PDCL, LIMCH1, CHD1L, UGGT1, NRCAM, RPL41, NLN, TNPO1, DPY19L1, ANKRD44, MAML3, DNAJA3, TOR3A, SSPOP, PIR, PDE4B,
PAPPA, RAB18, LGALS8, CHMP1B, TMEM106B, HFE, LOC100506476, SLC2A3, G6PC3, TRIM7, RNPEP, NPAS2, SLC6A6, MARF1, NEIL3, COXFA4L2, NCSTN, WDR35, EIF4H, STARD4, SHMT2, MLLT11, ZSCAN31, DLGAP1-AS1, UCK2,
CREM, SLC16A6, PYGB, NBAS, CAMLG, SLC7A11, PPP1R26, IDH1, PVT1, NT5C2, CHML, BHLHE40, SIK1, COG7, ADGRF3, MRPS27, CD14, VWA5A, ZBTB37, EIF2D, ARL13A, SNURF, CFAP126, ASH1L-AS1, FRY,
PRICKLE1, ATP2B1, RNASE4, TNFAIP2, SHC1, SNRPN, ATE1, LGALS8-AS1, SLFN5, RUVBL1, SP140L, ANG, NR4A2, CEP290, INSRR, EIF3A, TPK1, ALDH9A1, HINT3, TCTN3, KIF21A, SCARB1, WDR25, PDLIM5, RHBDD1,
SESTD1, MIMS2, HTATSF1P2, TBCE, ARMCX5, KCTD9, EFHD2, MRPL30, PDE8B, KLF4, RGS11, HDAC4, ATF6, ALDH3B1, RNF20, URAHP, CTSZ, COL2A1, BDNF-AS, LRP10, TNFAIP3, TUBB4A, GSR, TNS2, VTN,
SDE2, PTGR1, MN1, KIF16B, DARS2, HAUS4, MAFG, WDR11, IGBP1, CDC42BPA, SNHG8, PABPC1L, HARS2, KMO, KCTD18, TFE3, SMARCD3, WARS1, NDUFB8, MIR3655, SLC16A14, R3HDM2, SH3KBP1, SERPINB9, NT5M,
SLC48A1, ALDH1L2, MLKL, LRPAP1, ZNF746, BCAS3, KIF14, ME1, SNHG19, SPAG7, WHAMMP1, HECTD2, ALDOA, MAN2C1, VAMP1, CFAP263, RAPGEF4, WSB1, LOC100507412, ABCB7, L3HYPDH, KCTD3, TMLHE, NID2, SPATA20,
LOC100507546, HINT1, ARHGEF2, AAAS, GAREM1, GLB1L, BTD, GPAT3, EEF1B2, TCAF1, TKT, UGDH, GSTO2, TIMP1, BEND3P3, NPR1, NTPCR, SHC4, TRIM16, ITFG1, HJURP, PROCA1, KAZALD1, VAMP2, MRPL24,
SEMA3A, AVPI1, GAS5, ASH1L, TCTN1, GHITM, ADAM15, MID1IP1, SNHG29, HMGN5, CCDC13, CCDC77, ZFAS1, XPR1, TXNDC15, MOB4, ZNF75D, CHST15, RORA, VPS33B, TMEM245, LPGAT1, FKBP10, B4GALNT1, CHM,
AHCYL2, ULK2, HSPA5, IAH1, CEP20, ZDHHC1, TXN, WASHC4, NEK7, PRDX6, MAN2A1, PELI2, RIT1, SLC25A43, CLU, RPL36A-HNRNPH2, SKIC3, RBM34, TNXB, P4HTM, SAMD8, GPD2, MAP2K6, ALOX12B, PSAT1,
RPL23P8, ZFYVE28, LAS1L, GAS5-AS1, KATNB1, ECPAS, CDKL1, THG1L, ASIC1, COL4A4, GSTM3, SGMS1, HEATR1, TRAP1, TSKU, BUD23, CTDSP1, PHKA1, SERPINB8, COL4A3, RBM45, SESN3, DHRS4, OSGIN1, UXT-AS1,
TSPAN4, SIAE, UCHL5, FTL, C17orf75, ADAM17, SERPINE2, XPC, GGT1, IFT43, MAP7, INVS, EPRS1, CPED1, PIERCE1, IREB2, SOWAHC, TTC31, RHOB, HEXIM1, UNKL, PRDX3, ZNF449, TRIB3, RAD51D,
FZD4, LAMB1, MCAM, LOC644936, RAB27B, PPP2R5C, GRIPAP1, ZNF638, ACBD4, AIFM2, MAFK, RBM3, GFPT1, ABHD4, ANGPTL4, UBQLN2, INO80B, DNAL1, LOC100289230, TBL1X, BNIP3, TCEAL1, TMEM209, DDX28, NME4,
POLR3E, NRN1L, DNASE1L1, KHNYN, PDE3B, CLGN, INTS6, CTNNAL1, TMEM170B, FBXL13, TFPI, LRSAM1, SPIRE2, HNRNPH2, OGT, PYGL, DHX8, MTIF2, SLC25A37, TOB1, BMERB1, ST3GAL1, RPS27, SPTSSA, TMEM253,
ARL8A, SH2D4A, UXT, NXPH4, MORN4, NPM3, ERLEC1, PLCD3, KLHL20, TCEAL4, DUSP22, TTC21B, JCAD, CACNB2, DPY19L1P1, CCNYL1, PTPN18, ATP11C, SLC23A2, RHOBTB1, CCDC102B, TNFRSF1A, NDUFS4, DUSP1, ANKS6,
IQSEC2, LOC100653247, ECE1, ABCG2, IARS1, RPL26, NQO1, MTR, ACADSB, PEMT, SLC25A18, METTL22, DYNC1LI2, MIR4707, HSP90B3P, MCTP1, SIL1, LINC00630, ZNF585A, NOMO2, EGFL7, C5orf24, SNHG32, ARAF, DSTYK,
STAG2, CUTC, RLIM, BST1, INO80, RAPGEF2, EMC7, ALG13, LAMA5, SPAG4, DRC1, TOM1L1, PPP1R3B, CEBPZOS, ZCRB1, PHPT1, CD99L2, CFAP36, STK16, PBX1, DCST2, ZFC3H1, ACAT1, PC, IDH3G,
RAPH1, SLC26A10P, CYP1B1, MINPP1, FKBP9, SLC38A6, DHRS7, GYG2, NSMCE1, PPOX, LGR4, HTATIP2, LITATS1, P3H4, RPS7, SNORD14A, ZC3H10, MIR3652, ERAP1, TRIM41, PRSS54, PFKM, NRG4, RCAN3, AGK,
NR4A3, ADARB1, NEDD9, LOC283788, OSMR, HADHA, RPL31

Low expression (729):
DNAJB12 GPR137C RNF111 MRPS17 TPP1 ZNF763 LANCL2 ARMC8 CHCHD2 TMEM86A TOMM22 IRAG1 GPR62 TRMT44 PCYT2 ZNF700 CCT6A RUNDC3A SPATA6L ZNF69 MPV17L2 TSC22D2 CILP2 MCCC1 CDKN1C
CHKA MED26 INTS8 ANKRD54 RIPOR3 ZNF823 ZNF778 AMN UQCRFS1 NPB AGFG2 CD82 RPS6KB2 RAD9A SCARNA2 APOLD1 SLC25A32 PLB1 AURKC DNAJB13 SLC27A3 SNX16 NCBP2AS2 TTLL9 PRKD2
SGPP2 FIGNL1 ZFAND3 SDHAF2 ZNF713 SEC61G ZNF441 NFKBIE TMEM160 GRAMD2B FAM89B MIR1909 CAPZB PDP1 INAFM1 ILRUN KPNA4 MIR939 TRIR GEMIN7 ZBTB49 ZNF20 ZNF439 YWHAH-AS1 LSG1
HSPBAP1 MED19 MAD2L1BP GREP1 ZNF107 ELOC ZNF440 CSNK2A1 RBM14-RBM4 CATSPERQ NLRP9 NGFR ZNF44 ZNF625-ZNF20 VOPP1 RND1 PLEKHF2 RANBP1 SELENOT EIF4G2 TRIM62 MIR658 LINC00852 THOC3 TOP6BL
EYA3 IL16 H4C3 TBC1D23 MALINC1 LOC653712 DAPK3 TMEM184B MROH1 ZNF844 ZNF404 TMEM240 PNRC2 RHBDL2 DYDC2 TPRA1 RNF121 GNL2 DTNBP1 GTPBP1 TIMM29 BANP RAB1B ZNF628 LSS
POU5F1 LOC730081 RBX1 NUDT16L1 PLEKHG4B PSPH ZNF433 NMNAT1 MPIG6B BRPF1 AKAP3 C1orf122 PKNOX1 RRP36 NPPA CFL1 POLR2F STARD10 HARBI1 CFAP184 MRPL14 NIM1K EFCAB12 EGLN2 C19orf47
MIR922 EXOSC4 YIPF1 FCMR MEIG1 CHRM4 RAB4B-EGLN2 ELAVL1 ZNF837 APBA3 CCDC85B RASGRF1 MYNN PRICKLE2 ERVK3-1 ABHD17A RBM4 TMEM232 ZNF93 REXO1 FAM117A MIR4469 CCDC157 CAMK2N2 RAP1A
UBE2S LIPT2 NAPA UBL5 EVA1B SLC25A34 CELF5 GCDH RNF166 LOC727896 ZNF865 NAA40 MIR570 CD72 CCNP CBY1 GAD1 HDAC1 MIR9-3HG PDK2 ARHGEF18 CBX7 CHRAC1 HPCA ZNF408
LOC100288123 PMS2P9 POP4 ACE FHIP1A STX18 TMED6 LSM12 SCG5 ZNF22-AS1 SIPA1L3 LOC100506922 NDUFAF6 SLC25A33 LOC100506136 MXD1 RNU2-1 HP11026 COMMD5 SIRAL1 DNAL4 NOXO1 PDRG1 MASP2 ZNF680
ZFPL1 SF3B2 PRIM2 PDF LOC400927 YTHDF1 PPIL6 AFF1 ETV6 RAB8A ARID5A BMI1 PPP5D1P PRKACA FGFR1OP2 RARRES1 MBNL3 ZFAT LOC100287290 GCSH CRY2 RNU2-2 STAR ZNF639 ZBTB2
SNORA20 RTN2 TONSL HMGN2 ZCCHC17 ITGAL DHCR24 KLHDC3 MTRF1L DONSON C1orf50 ZNHIT2 ZNF91 TPMT PYCARD-AS1 PHKG1 LRRC42 HDGFL2 DAAM1 GNG5 WFIKKN1 CCDC24 PLEKHA2 DYRK1B ZNRD2
PLAAT4 MYO1H DOK3 TAB2 DAXX CLP1 TADA2B ZNF813 ZDHHC23 AMIGO3 ZC3H3 SENP5 HNRNPUL2 EXOSC6 TOMM40 C3orf62 ZNF579 SCAF4 TUSC2 CDK19 ADCK5 PCP2 DGKZ STK38 CYP1A1
TECTA H2BC11 CFAP45 TMEM128 HPX TPST2 PICALM STXBP5L NICOL1 FDX2 HIKESHI DTX2 BMF FBXL12 FNTA MTCL3 TMED10P1 POP1 STX5 FRMD5 AP3S1 COMMD3-BMI1 TMEM223 CDKAL1 TACC1
ZNF180 ATP6V0B USP38 HSF1 PSMD8 RPP38-DT ZNF726 NOS1AP C8orf76 YWHAZ ZNF706 CHRNA10 MACO1 GFI1 ZNF814 PTGDR2 RAB2A GCAT ZNF785 SEC61A1 CTSW RNF139 TRAPPC3 TBCC USP30-AS1
TUBB HECA WDR97 FHL3 ZHX1-C8orf76 SELENOH GDAP2 C19orf38 ACYP2 TEF CCNE1 BRPF3 PTOV1 FADD ATG3 DDX17 POLA2 RNF5P1 RASSF5 IGSF9 DNLZ CALM3 LAMTOR1 SLC25A42 CHMP4B
TRAPPC5 RRAGC TRAPPC2L FUZ ST20 SRF PHOX2A LSM14B FAM91A1 FCGRT VPS50 IFT25 FAM32A TSGA10 B3GNT2 DCUN1D1 RAMAC PPP4C EMC8 FBXL6 CNKSR1 FAR2 WFDC21P KIF9-AS1 PTAFR
ARHGAP1 LINC03040 GMNN GRHL1 GPANK1 ZNF696 ZNF574 NAA50 FBXO10 CSNK2B ARFGAP2 ZNF707 NTAN1 TMEM38A LOC100506562 RASSF7 PYCARD TERF1 CCDC61 LOC401068 LOC374443 RYBP DCPH1 POPDC2 SEC22A
ZFAT-AS1 ZNF787 WASH2P ZBTB46 SPCS2 PKIB SLC7A5P2 DSCC1 S1PR2 KCNE2 PINK1 BANF1 SMAD5-AS1 ZNF799 NFKBIB UNC79 DPH3 DYNLL2 ZNG1E RUBCN RAD9B ZNF709 RELT TLR9 TLNRD1
YRDC TNS1 TESK2 TIPARP KMT5B CPTP LOC100129216 MISFA FYTTD1 TNFSF13B RANBP9 BAIAP2L2 MYLK2 MBLAC1 ALG8 DNM2 MAP3K1 PPP1R37 SQLE ODF2L ARHGEF3 CEP83-DT LSM3 DDC EED
RAD51 CAP1 ZNF773 DLK2 RN7SK YTHDC1 CAMTA1 MRPL13 FKBPL MICALL1 OGFRP1 LPAR5 RCBTB2 ZNF16 SORBS1 LSM1 BRAP APRG1 TCF19 LHB CGN CDC42 UQCR10 TMEM9B MEX3D
NEURL2 SMIM12 MRPL49 JMJD1C-AS1 RAB28 KYAT3 BTBD1 CHIC2 SLC25A51 DGAT1 C1orf159 TIAM2 LOC100287896 ZNF490 PLEKHG1 DLG1-AS1 KCNH4 RAB7A PPP1R2 PRADC1 PCMT1 SMC5-DT LOC100506499 KDM4D PLCXD1
SMURF2 INTS5 ZNF22 SUN2 N4BP2L1 CDV3 DYNLT2B PUF60 TRIM69 JUN C1orf226 GSDMD TRIM39 IGFALS ZNF252P RAB17 NIPSNAP2 AQP11 ZNF833P STX3 H1-4 PPP1R14B SLC4A9 ADCY10P1 FOXO3
AGO1 CTU1 UBE2W MAP3K11 PUSL1 SDHAP2 CCZ1B SLC22A20P TRIM26 ZNRF3 STIL TATDN2 CDCA5 FOSB AGO3 SH3BP1 RNF7 ZDHHC20 VWA5B2 SMAD7 COMMD7 CHKB-DT SLC66A1 ZNF765 ZNF675
DHFR SUPT5H EPHB3 SIAH2 ACOX3 ABHD8 MEF2A DNAJB5 GORASP2 MBD4 KBTBD8 TTC9C ORMDL3 DCAF13 CD22 SAC3D1 ZNF688 FAM110A LPAR2 TULP4 SENP2 ZNF783 CTSH FCER1G PLAG1
LMTK3 RAE1 CAPN5 ST20-AS1 MCUR1 GMIP CEP43 IL32 TIPE1 FIZ1 RUNX2 LOC100506746 CCDC17 MTCH2 ESAM MARCKS COPB2 TPGS1 UTP23 ARMC6 MAP3K9 TBC1D2B C1QL3 SGCE GPATCH1
GATAD2A STMN1 PAN3-AS1 PICK1 LPXN SSBP3 YIPF2 SAMD1 ZNF525 SNORD55 MRPL15 C21orf91-OT1 TPRG1L C6orf47 USP47 TAF6L KDM1B AKIRIN1 DNAJB6 BAK1 HAS3 AP2M1 MYLK-AS1 INPP5B AANAT
GRAMD1C NDUFS3 MTBP AKT2 FAXDC2 RNF126 MIR4722 DGCR6L RANGAP1 TSPAN10 TOPBP1 HDAC9 USF3 LEMD2 H4C16 MVD DLL4 ANKRD13A SERAC1 CFDP1 C11orf68 MYLK SEPTIN4 SCRN1 TIGD5
ZNF428 BTBD18 DRC10 LOC100507424 UBE2J2 MIR564 COPE LOC100130705 GINS2 SH3BGRL2 SAYSD1 C3orf38 ZNF649 BCAS2 MGC16142 SNU13 DGCR11 CDC5L LOC100129931 PARL SGK3 LOC93622 DNALI1 NSMCE2 DCAF15
TRAM1 IL10RB-DT SMG1P5 GJA9-MYCBP SLC19A1 ST7-AS1 ALKBH7 GRIN3B CSF1R CFB PRPF19 TBC1D22B NAGK TMEM217 DBR1 JARID2 HSH2D RNF38 POU2F2 VCPIP1 H2AC12 PPP1R36 RDH10 ISYNA1 ZNF554
MIR4667 SERHL GOLGA7 TINCR

Gene set: NCI-H460
